Organism: Homo sapiens
Source: ChEA3, GTEx co-expression library
Content: the 300 genes whose expression follows the factor's most closely across GTEx samples

Co-expressed genes (300):
EGR4, HSPA1B, EGR1, H2BC26, PPP1R15A, DNAJB1, H2AC25, BCAS2, HSPA1A, ULBP1, TCEAL7, NEUROD1, OTX2, FOS, ZNF304, SNORD14E, XKR7, TLX3, PCDHA13, DGCR5, LINC02470, MATCAP1, MAB21L1, USP17L8, OR1F1,
ZNF157, LINC02010, CROCCP2, UNCX, IER2, MIR7-3, PRR36, OR2L3, ZDHHC11B, PCLO, MEGF11, CDH18, LUARIS, PCDHA9, TCEAL5, GRIK2, INTS4P1, KRTAP5-AS1, SLC8A2, HSPA8, BARHL2, CDH22, TMEM145, GFY, NPIPA1,
KCNC1, RTL5, PRRT2, CARMIL3, SRRM4, GABRD, GNB3, KCNA1, TMC2, SYT4, VSX1, ZP2, ABCC8, TMEM132E, RNF112, CDH7, UNC13A, AP3B2, ZIC2, LINC02054, MIR4311, MMP24, TMEM266, MIR199B, STRCP1,
GRIN2C, TRIM46, CELSR3, TMEM63C, PPIP5K1, SLC35F4, ZIC3, PCNX2, SHF, GPR83, TRIM3, SNORD3G, PHEX-AS1, KCNK9, SFI1, MADD, EN2, ALS2, SPTBN4, FGF20, PCDHA2, ERVV-1, ERAS, LINC02110, MICAL2,
ASIC3, KCNH1, SEZ6L2, SYT9, SLC6A7, AJM1, WSCD2, UNC79, MAP3K12, CCDC177, TRIM67, FGF17, SHISA8, PCDHGC4, CRHR1, TEX14BP, CBLN3, BRICD5, KLC2, GRM4, PAX6, MORN1, RGS11, PPEF2, MYT1,
ACTL6B, DHDDS, PCBP3, PDZD7, RASGEF1C, FGF3, FAM131C, ZNF549, PTH2, CCDC175, RELN, ACAP3, TSPYL2, NRXN2, PCDHA5, GPR158, AKAIN1, SALL2, ZFYVE28, PAK5, KIAA0087, MAST1, VAX2, UBAP1L, ELAVL3,
NKRF, MCF2L, SRRM3, GALNT9, C19orf81, MAPK8IP3, PCDHA8, ZNF30, KCNAB3, ACP7, NEUROD2, STXBP1, MIR4666A, HTR5A-AS1, NRXN3, GPR137C, RIMS1, LINC01402, AFF2, CACNG2, CADPS2, SEZ6, TIAM1, CACNA1B, ARVCF,
TNFRSF25, ATP8A2, STX1B, NDP-AS1, MTCL2, SYT14, CELF3, BSN, LINC00304, SRGAP2C, NREP, TRIM9, TCEAL6, FOXD4L1, TFAP2E, KNDC1, QSOX2, SAMD14, CCNP, CLSTN3, ZIC5, C4orf33, SYT12, POLB, ADGRL1,
RBM4B, STXBP5L, SYT2, RBFOX3, DISP2, CA10, ETV1, STRC, RIT2, PRKCZ-AS1, TSPYL4, TUBB4A, CERS5, KCNK1, KDM4C, GRM6, L1CAM, UNC80, LINC00632, C20orf204, NMNAT2, FSTL5, PTPRR, GLCE, ZNF521,
KCND2, LRRC74BNL, ICA1L, LHFPL4, INSM1, GPATCH8, CNTNAP1, IFNA8, EME2, CAMK4, GPR162, BEGAIN, YPEL4, CACNA1A, PKIB, PPP2R5B, LINC02693, WSCD1, CHGB, VPS53, HECTD4, CLVS2, KSR2, KCNT1, SH3GL2,
GRIPAP1, PPFIA4, IRGQ, FGF9, CPNE9, ADAM11, PCDHAC2, CHD7, PAXIP1, PRR35, KIAA0513, SCN2A, FAM241B, OSGEP, RHBG, RPAP2, CBLN1, NPTX1, ZNF653, ABCG4, B4GALNT1, ACD, NDRG3, RAB37, SRGAP2B,
CRTAM, IGDCC3, CLVS1, ADD2, GPR3, TRIM11, BARHL1, TAS2R4, TMEM163, IQSEC3, ZIC4, AP2A2, DUSP8, KCTD6, ZIC1, OPRM1, ANKS6, RAB3IP, GALNT13, MIR3153, TMEM120B, SSTR2, PLK5, APBB1, GPR19

Transcription factor: NPAS4 (neuronal PAS domain protein 4)
